Organism: Homo sapiens
Source: miEAA, NPInter mature

microRNAs (9):
- hsa-miR-25-3p
- hsa-miR-300
- hsa-miR-363-5p
- hsa-miR-367-3p
- hsa-miR-381-3p
- hsa-miR-485-3p
- hsa-miR-539-3p
- hsa-miR-92a-1-5p
- hsa-miR-92b-3p

microRNA set: NONHSAG051356
